eye and adnexa disease
Homo sapiens, Harmonizome dataset DISEASES Text-mining Gene-Disease Association Evidence Scores

A sensory system disease that is located_in the eye or the adnexa of the eye. (Human Disease Ontology, DOID_1492)

Set type: disease
Association: gene-disease associations from automated text-mining of biomedical literature
Measurement: association by text-mining

Genes (1650):
RHO RB1 VEGFA MYOC CDK4 CFH CDK2 RPE65 SAG PAX6 ABCA4 RBP3 CCND1 TP53 AKR1B1 CRYGS RPGR TGFBI CDKN2A CRYAA CRX LAMA3 CRB1 PABPN1 CDKN1A
GUCY2D CD4 BEST1 CDK6 HTRA1 AQP4 NDP CYP1B1 INS PDE6B OPTN FN1 FGF2 TGFB1 GJA8 TGFB2 RLBP1 DCXR ALB AIPL1 RPGRIP1 MITF IFITM2 VSX1 RS1
LOXL1 CASP3 NRL NYX NR2E3 PRPF31 CRYGD MYO7A CEP290 USH2A RCVRN E2F4 TNF CRYBB2 GJA3 CDKN1B SOD2 RBL2 OPN4 VSX2 CRYAB ICAM1 MRAP PRPH2 RDH5
CRYBB1 TULP1 DPT MMP2 ELOVL4 FOXC1 CRYGC IGF1 ROM1 FZD4 TIMP3 PLIN2 MMP9 GRK1 AKT1 CFB RDH12 MIP CAT CACNA1F E2F3 PRCD ESD WFS1 CHM
NPTX2 HEYL PLAT CHST6 CCL2 TYR E2F1 GFAP WDR36 TSPO PCNA OPA1 PITX2 CNTF CCND3 CD79A BFSP2 TJP1 IL1B ATXN7 KRT12 STK38 COL8A2 OAT DNTT
FLT1 CRYBA1 GPX1 JUN IL6 ACE KERA MFRP MDM2 MERTK IMPDH1 CNGA3 OCLN CRYGB GPX4 CRYBA4 USH1C GPX5 TRPM1 FOS GRM6 OTX2 BAX FOXE3 BDNF
LCA5 EFEMP1 CA2 OPA3 FLNA GPR143 CDK1 SLC4A11 HLA-C DNAH8 TIMP1 TNFRSF1B PLG PEX19 EYS HBA2 PCDH15 PRPF3 FGF1 PRPF8 CERKL LYZ CCN2 HBA1 RDH8
NGF POU4F1 GUCA1A IKBKG KRT3 CDH23 GLB1 CRP LUM BBS1 HRAS TICAM2 CCND2 IL1A COL18A1 CNGB3 CAST CX3CR1 HLA-B NPR1 LRP5 ATOH7 PDE6A TIMP2 EDN1
C2 GALK1 RP2 GUCY2C LTF FTL TLR4 TYRP1 GJA1 TSPAN12 PLEKHA1 CD68 PGF BBS4 CRYBB3 COL2A1 COL11A1 GLUL NPHP1 E2F5 SORD PARP1 MMP1 ENO2 C3
FBN1 ARL3 KIF21A LTBP2 GSR MBP PITPNM1 GNAT1 LRAT MFN2 THBS1 GNAT2 BFSP1 CYCS GREM2 NOS3 RBBP4 KDR HCCS SLC6A1 KCNJ10 GUCA1B THY1 PITX3 PTGFR
MTHFR FBXO7 GSTA3 KCNV2 GSTA4 RP9 CRYBA2 ACKR1 SST GSTA2 CNGB1 HMCN1 GSTA1 STAT3 ITGAM CXCL10 RP1L1 DECR1 CFHR3 FASLG AIF1 CABP4 DCN MOG SEBOX
TNC CD34 CA4 ZNF469 HSF4 LIM2 MNX1 ANGPT2 HLA-A PDE6C TF PPT1 SMARCA2 RCC1 BBS2 APOE HIF1A F5 EDA SOX2 CXCL8 CP LTBP3 SYP MMP3
PITX1 FTH1 POMC UBIAD1 ALMS1 VCAM1 ANXA5 AXL PCARE MYBL2 MLANA HDAC1 H3-3B H3-3A H3-7 WT1 CAPN2 GUCA2A FAM161A TLR2 CFHR1 CDC25A NHS PDE6G GPR179
STRA6 RIMS1 TAC1 PTCH1 RD3 CA5A CALB1 TACSTD2 NARF MYOD1 ID2 CDHR1 SERPINF1 HSPA4 PPARG SIX6 CRB2 NPHP4 CCR2 CYP4V2 RAB8A USH1G MTOR IQCB1 NR3C1
RING1 CLN3 CARD17P GJB6 NXNL1 PDC AIFM1 LCN1 ARL6 SRC G6PD GAPDH WHRN CDKN2B TTR IFNB1 BCL2L1 ELANE CSN1S1 GPNMB PTGS2 HSPG2 UNC119 AK6 GDNF
OPTC PALS1 MBD5 FGFR2 IL2 NES APPL1 PHOX2A TLR3 SKP2 EIF2AK3 HDAC9 F8 DHX9 BMP4 CD44 POU4F2 CDKN1C MPO IL1RN SNRNP200 LCK ABCC6 ADGRV1 NF1
AHI1 PDGFB ADCYAP1 IL4 DCT MATK NOTCH1 NTF4 ACTG1 CA14 IMPG1 IL10 DSE SMAD2 CCNB1 TNFRSF1A BCOR AHR GALT SIX3 BEST2 MYC PITPNM2 CCNE1 ATP7B
PTER ESCO2 ESR1 SLC1A3 RNGTT ANGPT1 CASP9 HYCC1 PER1 LACRT VWF NMNAT1 MKKS CTSC VEGFB TTC8 EGFR IGFBP3 ANGPTL7 MUC5B SERPINE1 MAF GSK3B PBK BBS5
CLRN1 CXCL12 GSN HMOX1 ACTB CASP8 CA6 CXCL9 CDH1 CCR5 OCRL CLN8 LMX1B BBS12 HEY2 SRBD1 NLRP3 SIX1 C1QTNF5 PTGDS IFNA1 GJB2 IMPG2 EPYC SHH
SPARC ZNF644 F2 MAPK8 GDF6 CNNM4 BDP1 SERPINC1 SMARCA4 COL8A1 TXN SRCIN1 MYD88 PRB3 MFN1 DDT CAV1 LOX PLEKHA7 PTPA AQP5 NOD2 PRSS21 CLN6 SELE
SKP1 GCNT2 LYVE1 CA13 CLDN5 CHKB CCL5 PDE6D CD80 LGALS4 ACP3 CAV2 SIRT1 OCA2 PTEN PRL PDYN PER2 NGFR E2F6 BBS10 ALPG ALPP MMP14 PAX2
BBS7 ALPL AGER CA12 CDK7 RNASE3 BMP8B CFI RPGRIP1L CCL3 TMCO1 MLXIPL CCNA2 RAX CLUL1 XG PCMTD1 ARL2 CREB1 OLFM2 DHDDS TFEB DEK TUB PROS1
CDK9 LIPC UST CCNDBP1 IL17A CDH5 NRP1 FOXP2 HLA-DRB1 CA7 PRTN3 CD46 PANK2 MYH9 MAPK14 RGR TMEM114 NF2 KDM5A CAPN5 CTSD CDKN2C GSTM1 TOPORS MAPK3
VEGFC COL4A1 PRR4 PHB2 SDCCAG8 HSPD1 ATM B3GAT1 SPATA7 TSHR TMEM126A GSTT4 PPP1CA GSTT1 CDK5 CERK SMAD3 PROM1 CALM2 RAB3GAP1 CNTLN CFHR4 DAND5 CRYGA CDKN2D
CALM1 NUB1 CIB1 CALM3 CXCR3 MCOLN1 AGTR1 PSMD10 FSHB MYOG FOXP3 CD59 SFRP1 EDN2 EPHA2 FMOD AQP1 PPEF1 RRH CCL11 HSP90AA1 MYCN PRPF4 CDH2 FSCN2
FBLN5 CSF2 CASQ1 CRYZ SLC4A4 EIF6 PRRC2A ARR3 STK38L SUB1 ATF4 RASGRF1 TULP3 NDUFA1 BIRC5 ABHD12 CA3 ADAMTS10 LAX1 PVALB LMNA CA5B E2F7 DHFR HRH1
TCIRG1 ZEB1 CA8 SDR9C7 RAB27A PHYH RAP2A STAT1 HMGB1 TAC4 ARID4A CDK13 TFRC NTF3 HSPA8 GUCY2F GCDH CHN1 CHML HBP1 CA1 CCR3 DES ABCA1 NPS
BCHE CHKA OPN1MW NPHP3 NOG C5AR1 NFIC PSIP1 VIP RAC1 NFIX ATF6 OLFM3 CADM1 VCAN GJD2 TFE3 PSENEN NID1 CASQ2 RAC3 MMD EP400 IL2RA CR1
EDNRA P2RY2 IL1R1 CTSS RIPK1 TTPA FYCO1 ZHX2 MGST1 CNR1 DDIT3 MAP2 GTF2B EGR1 CTLA4 SCARB1 TRH PIDD1 CD40 TDRD7 GYPC TH ST18 CHMP4B F13B
C19orf12 PDGFC APOB SPG7 MIF KLHL7 TMTC1 TPT1 CD55 SERPING1 TG COCH B2M MET KRT18 KIF14 CC2D2A PMEL ATP6AP2 HEPH CLU PTGDR ATP6V0A2 BGN GNB1
BCL2L11 BLOC1S6 TBCC SMOC1 CDC6 FRMD7 SEMA3A MTRFR CHEK1 ENO1 RPS6KB1 IRX3 TGFB3 FLVCR1 CLN5 ABCG2 PON1 MMP8 HLA-DMA SP1 OSTM1 EPO IRX6 MCM7 SELP
WDFY2 TAT XIAP TFEC CCL4 CISD2 TLR9 EDNRB DNMT1 MMP10 SUV39H1 NFE2L2 ELOVL5 DNAJB1 OPN1SW EFNA5 SLC25A16 SRPX ALDH1A3 CDK11A CXCL1 CMA1 LRIT3 ANG TFPT
FAM20C PYCR1 BCL2 IGF1R FOXC2 DNAJB12 AVPR2 GABPB1 CCNE2 TLR5 FGFR1 GOLPH3 CALCR NELFCD SLC16A12 SAP30 VLDLR KNG1 NXNL2 DHX30 FRZB CLDN7 GSS MYO6 LY96
SKIC2 RFC5 APAF1 PAX3 LTA AR ANK1 ADAM9 CA9 ASB10 ERBB2 CLDN1 MC1R CYBB TMTC2 CST4 TENT5D HSD17B1 TRIP11 SDCBP SEMA4A JAG2 HK1 MIR184 MKI67
F3 CBS OPN1LW MAK MGAM SMAD7 RFC3 NCAM1 BMP7 CRB3 VAX2 GCG HVCN1 CCN1 H4C3 H4C2 H4C1 H4C6 H4C5 H4C4 H4C12 H4C11 H4C9 H4C8 H4C15
MPDZ COL1A1 PDE5A H4C14 RAI2 H4C13 TGFBR2 H4C16 CYP11B1 KLK15 IGFBP2 TRRAP FGF7 SIX5 SLC50A1 VAX1 PRPF6 AGBL4 SHROOM2 PPP1R12A PIAS3 HSPA5 EBP POLR2B DR1
YY1 AOC3 KEAP1 DNM2 CFAP418 CASP7 IFNA2 CAMP KRAS CXCL2 HP AIRE ESAM CASP14 ADAMTS18 SLC4A5 CCDC126 DNASE1L1 COL5A1 TERT ELN CASP2 APOA1 TRIM37 DHDH
HPR EPOR BPIFA2 KCNMA1 PHB1 ALDH3A1 RFC4 SOCS3 BEST4 HLA-E LMLN RFTN1 CALB2 NOA1 TXN2 TEN1 LHX2 GABRR1 GK CLCN7 DICER1 PRDX6 ATIC PPARA SLC17A7
POC1B RBAK SUCNR1 TYRO3 GSTP1 CD36 ROBO3 ALLC JAK2 INSR ELP4 CCL13 CFHR5 TBP LDHA PLAU PITPNC1 ZFYVE26 CFHR2 CREBBP TCF4 MDM4 RBBP9 CST3 PARL
SIL1 MYLK GRIA2 DGKZ JMJD6 B3GLCT SLC2A1 CHMP4A MUC16 IL17RC MBTPS1 REN GADD45G TAP1 LIG3 SMAD5-AS1 GSAP MED4 TGM1 INVS RET MS4A2 RBFOX3 HMOX2 BSG
MAP4 PDE6H SOCS5 ATG5 DPYSL5 SERPINB1 ADSL CLDN19 MPIG6B PLA2G6 CX3CL1 ADM EIF2B4 GADD45A CD86 CD40LG LEP FIZ1 COA8 TAF8 OSCAR MSRA CTNND2 CCDC66 IRS1
NPPA DCX OTX1 TP63 PRF1 TFAM TGM2 OLFM1 ROBO4 VIM SLC24A5 ID1 PPP2CA RBL1 IFT88 NOVA2 CDC42 CD69 MDH1 BMP2 FGFR3 LIN9 GRIA4 ARHGAP6 HSPA1A
NIN TBK1 VANGL2 ADAMTSL4 SCARB2 E2F8 MKS1 LDLR HSPA1B TST KIF3A NR2E1 PTH SLC7A4 ERBB3 SRY RNASEH2A EFNB2 FUS COL11A2P1 COL11A2 MARS1 IGFBP1 JDP2 SBK1
PRKN CXCL11 CSF1R PART1 HMGCR MUC4 SMYD2 AATF NEFH BRCA1 VPS13B CHAT PROX1 RFC2 NDUFA3 SYBU OFD1 SPP1 P2RX7 CCNH OR2AG1 RBBP6 TMEM67 MEIS2 ROCK1
MAPT MAOA COL4A2 CCL20 IFT140 MPPED2 PITPNA UHRF1 NEUROD1 RBP4 ZIC2 ITGA2 CTSA HSF1 CDH11 RBP1 ECT2 BTAF1 PALM2AKAP2 MORF4 F10 IVL FYN OPN1MW2 LARS1
NDEL1 NRAS TAS1R1 MLPH ADORA2A SRD5A3 LCAT DNASE2B SHISA6 PRELP RFC1 PRDM2 GPX3 FBLN2 GRIA1 SNX3 FOXO4 ADCY2 HFE LIN54 INPP5A GPR158 TLR1 PLA2G1B CD99
LGALS3 IGF2 EMP2 HSPB1 WDR19 PGK1 XPOT SLC24A1 EMC3 OTC GLDN KARS1 PDZD7 DHCR7 PISD RHBDL1 HGF PRDM5 HOXA1 FUT2 DDX1 KIF13A FZD1 FOXD3 KAT2B
LAMA1 PLXDC2 BRCA2 IDO1 H2AX RXRA SOX10 GAS7 ADORA1 RPL34 CCDC28B NPY EFEMP2 CBARP DYNLT3 ARF4 MFAP2 MDH2 POMGNT1 DNMT3B SPHAR GGT1 LINGO1 ARRB1 XPO1
COL1A2 MMP13 SNW1 OGFR XBP1 CAPN10 C3AR1 MINK1 GAD2 LTBP1 TIMM8A LPCAT1 SLC5A6 SECTM1 PMM2 RHD FRMD6 AGK PPP5C DDX47 GOT2 STAT6 CTSB MAPK9 SAA1
MUC1 TOB1 CTSF MCM8 SALL1 PTGER3 NOS2 NELFE BANF1 ALDH1A1 CCL17 OR1E1 CPVL KRT14 ITGAL EIF4EBP1 DCDC1 BRWD1 FEN1 MEF2C TBC1D17 A1CF ACAN SDC2 ANOS1
HAND1 MYO5A CRLF1 NOL3 MAP3K5 PPP2CB REV3L FBXW2 MTMR10 TULP2 TPP1 CHRDL1 MSN PPP6C ATP2B1 HBB WRN BSN ARL13B SLC17A5 ERG MAP1LC3B CHI3L1 LIN52 OTUD7A
DOCK3 ISL1 ADRB1 CSNK2A1 RAC2 VCL SRSF2 FBLIM1 FLVCR2 MMP7 TKT NRTN PATJ TES BAK1 NID2 FBN2 TXNIP POU3F4 LPA PPP1CB IL3 HNF4A STS S100A4
EFTUD2 COL4A3 THBS2 GUSB GAS1 MAP1B AQP3 PPP3CC S100A8 DKK3 SBF2 MBTPS2 CFP PPP3CB SNCG ADORA3 GLS2 CD276 NDUFA5 TCF3 SRSF3 SPI1 GH1 S100A9 PPP1CC
IRF6 AANAT IL27 SLC35D2 KIFC3 NFKBIA GOT1 TANK ESRRB PKD2 CD163 CXCR2 LRP6 ADRA1D PRKCG CDC25C DNM1L CCR1 ODC1 PPP3CA MARK3 CYP27A1 CDON GNA15 CST1
SCGB1A1 RDH13 RECQL4 ACHE ZNF692 EI24 MYO3A SYK SLC23A2 VDR EZR FAM161B CALCA IGFBP5 HLA-DPB1 BTD CHRD DIAPH2 CCL22 FOXF2 SERPINA4 SCG2 BMI1 RARB AMD1
SDF4 PIGF CKAP5 ADH5 FOXO1 DOCK9 PIK3R3 VANGL1 ACO2 WIPF2 DGKQ PTPN11 PPEF2 HBEGF TP53RK OSGEP APLNR MYF5 KCNIP3 REL GH2 GCLC SALL4 PDGFRA FADS1
NCK2 TGFBR3 PLVAP VASH1 GLO1 RAB3A LOXL2 CTRL HINT1 MAB21L2 NCAN DMBX1 MTM1 POLG DLL1 PDGFRB HBD TGFBR1 FOXL2 RAB1A PYGM NRP2 ARSI SLC7A14 CDC7
TOP1 PPIG SUMF2 FNBP4 OGT PCOLCE2 IL13 HS6ST3 MECOM POU6F2 NCAPD3 RAB3GAP2 KYAT1 TRAPPC6B ZNF81 GNA11 MYB USP4 CDR2L CCNT2 NGB MCM2 SRRM1 VIPR2 TBCE
ERCC2 DMPK ITGA4 SETD1A DLL4 CACNA2D4 MPP4 ZNF558 SRSF5 SPG11 PSMC6 ELOVL2 ZKSCAN7 PTPRG CNOT3 RHOD ATF3 WNT5A ACP2 TFAP2A SIGMAR1 F12 ILK NFATC1 TPM1
TNS1 CLDN11 FDX1 TP53INP1 LZTFL1 C1QBP KRT8 CFD PGR ANGPTL4 TENT5A GAP43 CHRM1 CD22 SERPINH1 RNASE2 FLG TFDP1 KLKB1 MYEF2 TRPV1 CRYGN SSTR2 USE1 WDR11
KCNJ12 NRN1 ISL2 HDAC2 SMARCB1 FNDC3B LHFPL5 WARS1 SLC23A1 AGT THOC1 MAPK1 CNGA1 PRDX5 SLC24A2 PCDHB10 OGN RSPO1 RBBP7 PTPRC TYMS HNMT PXN FKTN KLHL27
SMOC2 MGP UCP2 MAG EHBP1L1 FNBP1 CHRFAM7A CAPNS1 EXOC6 FBLN1 GPR161 HPX STC1 LATS1 CXCL6 NDN TSEN54 EIF2S1 S100B EYA1 NOX4 PADI2 MRFAP1 SMAD4 KITLG
DKK1 ALK RERE WNT3A XRCC1 GRWD1 OPRM1 HESX1 COX5A S100A7 UACA ALX4 PNMA2 KLHL17 CD19 MIRLET7B NOS1 CABIN1 ERAS MICA PRICKLE2 SELPLG HSD11B2 INPP5E ROCK1P1
PIN1 CDT1 STAP2 PITPNM3 CORO1A RBPJ UMODL1 FOXQ1 TNMD CLCN2 GPR135 CS GPR157 FHL3 LAGE3 RNF113B DYNLT1 BLTP3B KMT2A SLPI GNGT2 CTSL CYP1A1 HTN3 GLB1L3
OGFRL1 RP1 DTHD1 IGSF21 IL18 EXTL3 CREM ZMPSTE24 ADGRL3 DGKA THBD FKBP1A PFN1 SLC16A8 SLC45A2 BACE1 KDM6A IRF1 RELA SLITRK6 HMGA2 COG2 VHL SYNRG ARG1
PON2 MATN2 OR6B2 ERN1 LEF1 ANXA2 ST3GAL5 NECTIN1 ANXA1 BAG1 TP73 PSMB5 DOCK11 TPO CARD10 TNFAIP6 DAG1 AKR7A3 LIMK2 CALD1 TPSAB1 PPP4C HAMP CNBP ZNF266
